generation of catalytic spliceosome for second transesterification step
Dictyostelium discoideum, Gene Ontology annotations

Conformational rearrangement of the spliceosomal complex containing the RNA products from the 1st step of splicing to form the catalytic site for the second step of splicing.

Identifier: GO:0000350
Synonyms: formation of catalytic spliceosome for second transesterification step
Parent terms: is a protein-RNA complex assembly; part of spliceosomal conformational changes to generate catalytic conformation
Aspect: biological process
Evidence codes: IBA biological aspect of ancestor; IEA electronic annotation

Genes annotated directly (2):
- prp18 (hypothetical protein): involved in, IBA
- isy1 (ISY1-like protein): involved in, IEA; IBA
